Organism: Homo sapiens
Source: Enrichr library DSigDB
Set type: genes related to a drug: targets, kinase assay hits, perturbation signatures and literature links
Resource: http://tanlab.ucdenver.edu/DSigDB/DSigDBv1.0/

Genes (15):
ACOX1, AKR1B10, APOA1, CCND2, CD14, DRD3, JUN, LPL, MPHOSPH8, MYB, PLIN2, PPARA, PPARG, SCD, SULT2A1

Set: Ciprofibrate CTD 00000977
